Organism: Homo sapiens
Source: miEAA, NPInter mature

microRNAs (58):
hsa-miR-497-3p, hsa-miR-6893-3p, hsa-miR-382-5p, hsa-miR-2053, hsa-miR-2115-3p, hsa-miR-324-3p, hsa-miR-1244, hsa-miR-492, hsa-miR-92a-1-5p, hsa-miR-4324, hsa-miR-579-3p, hsa-miR-15b-5p, hsa-miR-744-3p, hsa-miR-589-3p, hsa-miR-25-3p, hsa-miR-934, hsa-miR-3167, hsa-miR-208b-3p, hsa-miR-3157-5p, hsa-miR-186-3p, hsa-miR-3153, hsa-miR-130b-3p, hsa-miR-607, hsa-miR-452-3p, hsa-miR-29a-5p,
hsa-miR-6884-5p, hsa-miR-16-1-3p, hsa-miR-195-3p, hsa-miR-526b-3p, hsa-miR-626, hsa-miR-652-3p, hsa-miR-454-3p, hsa-miR-103a-2-5p, hsa-miR-1305, hsa-miR-181a-3p, hsa-miR-7-2-3p, hsa-miR-371a-3p, hsa-miR-22-3p, hsa-miR-146b-3p, hsa-miR-485-3p, hsa-miR-3133, hsa-miR-146a-3p, hsa-miR-92b-3p, hsa-miR-1292-5p, hsa-miR-410-3p, hsa-miR-6835-3p, hsa-miR-1304-5p, hsa-miR-424-5p, hsa-miR-503-3p, hsa-miR-1237-5p,
hsa-miR-363-5p, hsa-miR-1180-3p, hsa-miR-181b-5p, hsa-miR-205-3p, hsa-miR-367-3p, hsa-miR-215-5p, hsa-miR-192-3p, hsa-miR-340-5p

microRNA set: RPL4
